Organism: Mus musculus
Source: DIANA-TarBase v9

Targets supported by HITS-CLIP (11):
Brwd3, Kmt2a, Lgalsl, Usp9x, Il2ra, Prkar1a, Rnf145, Tmem245, Map10, Nme1, Pikfyve

microRNA: mmu-miR-599
